CTD Gene-Chemical Interactions
Organism: Homo sapiens
Source: Harmonizome
Chemical-gene interactions curated from literature

1,2-benzisothiazoline-3-one: E2F1, ESR1
gold chloride: CHUK
3-buten-2-one: GAPDH, PTGR1
Ethylmercuric Chloride: ALB, CD86, CXCL8, TNF
4-(benzo(b)thiophen-2-yl)-3-bromo-5-hydroxydihydrofuran-2(3H)-one: HPGDS
3-(1,2,5,6-tetrahydropyrid-4-yl)pyrrolo(3,2-b)pyrid-5-one: FOS, HTR1B
3-hydroxypregn-4-en-20-one: AKR1C3
5-androstene-16-fluoro-17-one: CYP1A1
Obidoxime Chloride: ACHE, BCHE, PON1, TAT
N-benzoyl-12-nitrodehydroabietylamine-7-one: BAX, BCL2, CASP3, CCNB1, CCND1, CDKN1A
cesium chloride: EDN1, VEGFA
6-(1-(4-fluoro-2-methylphenyl)-3-(trifluoromethyl)-1H-pyrazol-5-yl)-2H-1,4-benzoxazin-3(4H)-one: NR3C2
3-methoxymethyl-7-(4,4,4-trifluorobutoxy)-3,3a,4,5-tetrahydro-1,3-oxazolo(3,4-a)quinolin-1-one: MAOA, MAOB
L 750667: F3, TNF
estradiol, norethindrone drug combination: F10, F7, PROC, SERPINC1
lanthanum chloride: CAMK4, CASP3, CASP9, EGR1, FOS, JUN
8-dibenzothiophen-4-yl-2-morpholin-4-yl-chromen-4-one: MTOR, PIK3CA
1,8-diazafluoren-one: HMOX1, TP53
1-phenyl-6,7-dihydroxy-isochroman: PTGS2, TNF
Dietary Fats, Unsaturated: TNF
4-hydroxy-2-octenal: AKR1B1
gemfibrozil 1-O-acylglucuronide: ABCC2, CYP2C8, SLCO1B1
ethyl-p-hydroxybenzoate: ESR1, ESR2, ESRRG, NCOA2, SHBG, TYR
2-phenyl-4,4,5,5-tetramethylimidazoline-1-oxyl-3-oxide: CASP3, CASP9, NOS3, TGFB1
stilbene oxide: ABCC2, ABCC3, EPHX1, EPHX2, GSTZ1, NR1I2
  An epoxide that has formula C14H12O. (Chemical Entities of Biological Interest Ontology, CHEBI_50006)
N-methyl-N-benzylnitrosamine: CYP1A2, CYP2D6, CYP2E1, CYP3A4
3-chloro-4-(4-((2-(3-pyridyl)pyrrolidin-1-yl)methyl)phenoxy)benzamide: OPRK1
mono(2-ethyl-5-hydroxyhexyl) phthalate: CRP, CYP2C19, CYP2C9, CYP3A4
3,N-dimethyl-N-(1-methyl-3-(4-methylpiperidin-1-yl)propyl)benzenesulfonamide: HTR7
bis(4-acetamidophenyl) 1-prolylpyrrolidine-2-phosphonate: DPP4
